Organism: Caenorhabditis elegans
Source: WormBase anatomy annotations

Genes expressed here (3):
- fkh-2 (Forkhead box protein fkh-2): WBPaper00004461
- pal-1 (Homeobox protein pal-1): WBPaper00004499
- pes-1 (Forkhead box protein pes-1): WBPaper00001926

Genes expressed here: WBPaper00040986 (17):
- cdc-5L (Cell division cycle 5-like protein)
- die-1 (C2H2-type domain-containing protein)
- T22C8.3 (C2H2-type domain-containing protein)
- ceh-21 (Homeobox protein ceh-21)
- hlh-26 (Helix-loop-helix protein 26)
- R144.3 (C2H2-type domain-containing protein)
- elt-6 (Transcription factor elt-6)
- dhhc-10 (Palmitoyltransferase)
- tbx-8 (T-box transcription factor tbx-8)
- lin-26 (Transcription factor lin-26)
- nhr-49 (NR LBD domain-containing protein;Nuclear hormone receptor family member nhr-49)
- mep-1 (MOG interacting and ectopic P-granules protein 1)
- myrf-2 (Myelin regulatory factor homolog 2, N-terminal)
- B0310.2 (C2H2-type domain-containing protein;Putative zinc finger protein B0310.2)
- attf-4 (AT hook-containing protein attf-4)
- fkh-4 (Forkhead box protein fkh-4)
- swsn-7 (ARID domain-containing protein;SWI/SNF chromatin remodeling complex subunit swsn-7)

Structure: Dapa
embryonic cell
Identifier: WBbt:0006004
Parent terms: is a embryonic cell
